Pylaiella littoralis: curated Gene Ontology annotations
Source: UniProt-GOA
Evidence codes: ISS sequence or structural similarity

mitochondrial inner membrane (cellular component, GO:0005743)
- COX3 (Cytochrome c oxidase subunit 3): located in, ISS

cytochrome-c oxidase activity (molecular function, GO:0004129)
- COX3: enables, ISS
